NR2F2 (nuclear receptor subfamily 2 group F member 2)
Homo sapiens, ChEA3 tissue library, upper GI

Content: genes co-expressed with the factor in samples of this tissue

Co-expressed genes (300):
CDH11, RPLP1, ROBO2, ZFP36L1, RP11-366M4.17, RPS12, DCN, RP11-15B17.2, EMP3, GPR63, MDK, HOXB7, EFEMP2, CACHD1, RPS25, TPTE2P1, HOXA5, LUM, RP11-348H3.2, MTRF1LP1, CHCHD2P3, TMEM98, ZFHX4, AC111200.2, RPL18,
OLFML3, ADAM28, TUBBP9, SREK1IP1, NDUFA11, CPED1, RP1-140K8.2, ZEB2, C2orf68, BDNF, RPA2, AP000347.4, MTND1P15, AMD1P3, PTN, RPL5P7, MFAP4, RPL24, COQ5, TCF21, RARRES2, RP11-1029F8.1, TMEM119, MSC, GLI3,
MRPL10, CWF19L2, RPL35, LTBP4, CCT4P2, RPL23AP93, HNRNPA1, RP11-686D22.7, ZNRF2P2, RPL27, RPLP2, NR2F1, RPS3A, RPS13, TMEM176B, BEX3, TAMALIN, PEG10, ZFP1, CLEC2B, RPS15, RHOBTB3, RPS9, BMPER, RPL9P8,
OST4, RPS4XP19, NDUFAF4, TTC31, LSM6, KCNA5, CH17-270A2.2, COX16, HNRNPDL, SNAI2, PCDH18, RPL3P4, RPL10A, NAA38, RP11-597G23.1, TCEAL9, MEA1, CCDC68, SLITRK6, ZNF711, IL11RA, RPS20, LMO4, NFIB, VSTM4,
CEP78, MTRNR2L12, RP11-119F7.3, FBXL7, RPL34, RPL11, BDH2, MOB3B, SGCE, COL5A1, PMF1, QPRT, ELN, RPS23, HLA-DQB2, BARX1, RBM12B, RPL37A, HCFC2, VIM, CNTN4, RPL21P112, MYOZ3, NPHS1, MTND6P3,
MCMDC2, FKBP7, CRELD1, AC104451.2, SRSF10, RPL15, COL21A1, WNT5A, FOXF1, SLIT2, MARCKS, RPL23, GPC6, LDB2, DDAH2, EEF1AKMT3, PPIH, RPL36A, TMA7, P3H4, RPL10P14, SPOP, RPS5, RPS19, RPS28,
COL16A1, NKTR, TSHZ2, SMARCE1, PCOLCE, ZMAT4, RP11-134K1.2, RWDD1, RPL39L, HNRNPH3, AC129778.2, HOXA7, HOXB5, ZNF503, NLGN4X, RPS16, ZNF708, DACH2, TRA2B, GPAT2, MTND2P32, TERF1, SEC31B, ST7L, NHERF2,
FGFR4, TNS3, RPL30, RPL21P116, NDN, GSTM5, RPL10, ISLR, GUSBP3, PLEKHH2, RPL22, RPS15A, AC087650.1, CALU, DCAF7, HYPK, RPL7, UBA52, CLEC11A, ARHGAP42P5, RPL23AP16, COL14A1, HMGN1, COL9A1, TCF7L1,
MZT1, CNRIP1, SNRPE, ISL2, COXFA4, TWSG1, CRISPLD1, CPXM1, FZD8, RPS2P35, POLR2G, ROR2, SHISA3, HELLS, COLEC12, PCDHGB8P, CHCHD7, GAL3ST1, HSD17B14, DEK, TMSB15A, CYTL1, RPL31, MTF2, BLOC1S4,
LOXL2, COPG2, GASK1B, RPL18A, ZNF603P, ARHGEF40, GNG5, ATP5MG, ZSCAN9, PLD3, FAM133B, RPL26, BAZ2B, OGFOD3, RPS4X, ELOB, SDC2, KMT2E, GPC3, MED6, DLK1, PTGER1, ANKRD39, TNC, MAP7D3,
VCAN, RPS21, LRRC17, MED30, FOXP2, CFAP418, MEST, PDGFRB, OAF, SHISAL2A, LRRC75A, H3-3B, DACT3, RPL13A, CD63, ISL1, NFATC4, MMP23B, FZD2, RCBTB1, CPQ, SLF1, RPS3AP25, AC012314.1, AC012314.2,
AC012314.3, AC012314.4, AC012314.5, AC012314.6, HOXA3, CYB5D2, IGDCC4, DPY19L3, AC011043.1, HNRNPA1L3, PON2, GLT8D2, PCDH7, NREP, IL18BP, SYT15, FRA10AC1, RPS29, ZWILCH, RPL37, PNISR, H4C11, EFNA5, SAV1, DZIP1
